PD034352
Homo sapiens, Probes & Drugs

Targets (16):
- FBXO3 (F-box protein 3): biochemical pActivity 5.15
- ALDH1A1 (aldehyde dehydrogenase 1 family member A1): biochemical pActivity 4.85
- CYP2D6 (cytochrome P450 family 2 subfamily D member 6 (gene/pseudogene)): biochemical pActivity 4.4
- HTR2A (5-hydroxytryptamine receptor 2A): biochemical pActivity 6.75
- MEN1 (menin 1): biochemical pActivity 4.4
- LMNA (lamin A/C): biochemical pActivity 8.46
- KMT2A (lysine methyltransferase 2A): biochemical pActivity 4.4
- TDP1 (tyrosyl-DNA phosphodiesterase 1): biochemical pActivity 5.55
- HTR1A (5-hydroxytryptamine receptor 1A): biochemical pActivity 8.3
- HTR6 (5-hydroxytryptamine receptor 6): biochemical pActivity 7.24
- NPSR1 (neuropeptide S receptor 1): biochemical pActivity 6.4
- KDM4E (lysine demethylase 4E): biochemical pActivity 4.55
- HTR7 (5-hydroxytryptamine receptor 7): biochemical pActivity 8.57
- HTR2B (5-hydroxytryptamine receptor 2B): biochemical pActivity 6.75
- HTR2C (5-hydroxytryptamine receptor 2C): biochemical pActivity 6.55
- HTR1B (5-hydroxytryptamine receptor 1B): biochemical pActivity 7.35
